Gene set: Hepatitis C virus genotype 2 NS5B RNA-dependent RNA polymerase
Species: Homo sapiens
Database: Enrichr library Virus-Host PPI P-HIPSTer 2020
Set type: human proteins that interact, or are predicted to interact, with a virus or viral protein
Resource: http://phipster.org/

Genes (14):
- YWHAH (tyrosine 3-monooxygenase/tryptophan 5-monooxygenase activation protein eta)
- YWHAG (tyrosine 3-monooxygenase/tryptophan 5-monooxygenase activation protein gamma)
- YWHAB (tyrosine 3-monooxygenase/tryptophan 5-monooxygenase activation protein beta)
- UBD (ubiquitin like modifier D)
- MOB1A (MOB kinase activator 1A)
- GRB2 (growth factor receptor bound protein 2)
- TP53 (tumor protein p53)
- ATM (ATM serine/threonine kinase)
- YWHAZ (tyrosine 3-monooxygenase/tryptophan 5-monooxygenase activation protein zeta)
- YWHAE (tyrosine 3-monooxygenase/tryptophan 5-monooxygenase activation protein epsilon)
- STAT1 (signal transducer and activator of transcription 1)
- STAT3 (signal transducer and activator of transcription 3)
- YWHAQ (tyrosine 3-monooxygenase/tryptophan 5-monooxygenase activation protein theta)
- SFN (stratifin)
